Organism: Homo sapiens
Source: ChEA3 tissue library, fibroblast
Content: genes co-expressed with the factor in samples of this tissue

Co-expressed genes (300):
ADAMTS20, SCN4A, GS1-259H13.7, OR51A10P, RP11-456A14.1, NUDT19P5, DASS-23B5.1, CTB-2L9.1, RP11-478C6.2, SATB1, KRTAP9-9, KRTAP4-1, ZNF462, RP11-640N20.6, RP11-462B18.3, AC002310.10, RP1-37N7.5, RP4-560B9.5, ARL2BPP3, IGKV1D-43, INS, RP11-1H8.6, OR11H6, OR52E1, OR2L6P,
RP11-498M14.1, MTCO1P35, IGLV4-69, IMPDH1P4, ATP5F1AP7, GCG, AC009263.2, XPO6P1, OR2A4, GKN2, CROCC2, SLC34A3, RP5-837J1.1, RPS10P3, CTLA4, FOLH1B, RP11-120J4.1, ELOBP1, FOLH1, SERTM1, DEF6, RP11-632C17__A.1, AC115617.2, REXO1L6P, CAPN8,
NCOR1P1, CTD-2651B20.4, RPL29P11, ACTG1P19, FOXB2, MUC15, C10orf53, LRRC37A4P, IGLC1, RPL23AP46, RP11-298C3.2, MUC5AC, AGO1, AC127070.1, SIAH1, AC090804.1, RPL7P17, RP11-14I17.1, CIMIP6, TET1, CH17-39B16.5, CCDC169, MTRNR2L8, HEATR1, JMJD1C,
MTND2P2, LRP6, CCNG1, LIG3, FGF11, RP11-312B8.2, CD300E, CAMSAP1, RASL11B, PDE5A, IGHV3-33, AC108039.1, LRRC77P, CYP11A1, RP3-514P16.1, MTRNR2L6, PANK1, AC129492.1, YES1, MTRNR2L5, TRAK2, TIMCCP1, PHLPP1, GRK3, RPS6P8,
ZBTB39, TGS1, RP3-391O22.1, FNBP1L, MTRNR2L4, SMAD5, ACTBP9, DCP2, RP11-113A11.1, JARID2, AC010677.5, NSFP1, PLEKHA8, GABRB2, ARL5B, CNOT1, MGAT4A, RFX7, ESRP1, IGF2BP1, TRIM71, SMARCA5, EIF4B, RP11-390K5.1, CCND2,
LIN28B, USP44, TCF12, SYN3, ALMS1, EFCAB3, KDM1A, EEF1B2P6, MIB1, VASH2, RPL7AP56, RPL7P32, MTRNR2L1, TOM1L1, STXBP5L, AGO2, SMAD4, GCNT2, CH17-164J11.1, NR6A1, WNK3, NANOG, DPY19L3, SMARCC1, TRIM6,
RP11-74C1.2, ADGRA3, MDN1, TJP1, RP11-17M15.2, ERVW-1, SLITRK3, UBN2, IGF2BP3, PLEKHA5, RP11-45H22.1, SNCAIP, RPL34P27, ZNF106, MYSM1, WDCP, PRKCI, FHDC1, CHD7, TPP2, NLK, FAM169A, POU2F1, DIP2B, PRR14L,
ANKRD17, FRMPD4, PPP1R16B, GRID2, PTPRG, CECR2, SKOR2, POLR2B, LRRC63, ZNF639, ATF7IP, DMTF1, TAS2R3, ZNF532, FUBP1, MBTD1, PTBP3, ZBTB44, DGKK, ACVR2B, RP11-520B13.8, ARHGAP28, FHIP1A, DLG3, MYCL,
ACACA, FGD6, CORO2A, USO1, AL021546.6, NFE2L3, CREB5, P2RY1, ARFGEF1, ADGRV1, ZMYM4, LRBA, NUFIP2, EIF3E, SYT13, CHML, MTRNR2L12, TC2N, PHF3, ZMYM2, VWDE, PIK3C2A, ZNF608, ATM, BUD13,
TRIM24, ZNF697, ZNF678, ZNF107, NPM1, FBXO30, ZEB1, SH3PXD2A, ZNF254, RP11-78F17.3, L1TD1, NKAIN1, ZC3H11A, PREX2, XPO4, CTD-3138B18.4, ZNF398, SPRY4, FSHR, ZNF121, SEMA6A, ELK4, TDRKH, G3BP2, SINHCAF,
AC005251.3, CXADR, LCK, TNKS, AASS, ADAM5, GABRB3, AIF1, ZDHHC22, KLKB1, USP9X, TOP2B, NIPSNAP1, RPSAP46, RP11-777B9.5, PROM1, ZNF525, RP11-255H23.2, RPSAP12, KDM6A, HTR7, SEPHS1, BNIP3P22, CCNB1IP1, LIN28A,
IGHM, MEX3C, USP6NL, CRIPTO, NSD3, ZC3H14, METAP1, TTC9, HOOK1, VCPIP1, BEND4, GABRP, RP11-712C19.1, HMGCR, ANAPC1, ZNF878, TSPAN33, SALL2, CBX5, N4BP2, RP11-382A20.3, SOX13, COX18, INPP5F, CCDC141

Transcription factor: SIX4 (SIX homeobox 4)
